phosphatidylinositol phosphate 4-phosphatase activity
Danio rerio, Gene Ontology annotations

Catalysis of the removal of the 4-phosphate group of a phosphatidylinositol phosphate.

Identifier: GO:0034596
Synonyms: phosphoinositide 4-phosphatase activity; PI(4)P-phosphatase activity; PI4P-phosphatase activity; PtdIns4P-phosphatase activity
Parent terms: is a phosphatidylinositol phosphate phosphatase activity
Child terms with annotated genes: phosphatidylinositol-3,4-bisphosphate 4-phosphatase activity (3); phosphatidylinositol-4,5-bisphosphate 4-phosphatase activity (3); phosphatidylinositol-4-phosphate phosphatase activity (3)
Aspect: molecular function
Evidence codes: IDA direct assay

Genes annotated directly (1):
- synj1 (synaptojanin 1): enables, IDA PMID:15470129

Further genes annotated to more specific terms (9):
- inpp4ab (inositol polyphosphate-4-phosphatase type I Ab)
- pip4p1a (phosphatidylinositol-4,5-bisphosphate 4-phosphatase 1a)
- pip4p2 (phosphatidylinositol-4,5-bisphosphate 4-phosphatase 2)
- inpp5f (inositol polyphosphate-5-phosphatase F)
- sacm1lb (SAC1 like phosphatidylinositide phosphatase b)
- inpp4b (inositol polyphosphate-4-phosphatase type II B)
- inpp4aa (inositol polyphosphate-4-phosphatase type I Aa)
- sacm1la (SAC1 like phosphatidylinositide phosphatase a)
- pip4p1b (phosphatidylinositol-4,5-bisphosphate 4-phosphatase 1b)
